GO term: positive regulation of skeletal muscle tissue regeneration
Species: Sus scrofa
Database: Gene Ontology annotations
Description: Any process that activates or increase the rate of skeletal muscle regeneration.
Identifier: GO:0043415
Synonyms: up regulation of skeletal muscle regeneration; up-regulation of skeletal muscle regeneration; upregulation of skeletal muscle regeneration
Parent terms: is a regulation of skeletal muscle tissue regeneration; is a positive regulation of developmental growth
Regulates: positively regulates skeletal muscle tissue regeneration
Child terms with annotated genes: positive regulation of satellite cell activation involved in skeletal muscle regeneration (1)
Aspect: biological process
Evidence codes: IEA electronic annotation; ISS sequence or structural similarity

Genes annotated directly (2):
- MYOD1 (myogenic differentiation 1): involved in, ISS PMID:17028574
- PPARD (peroxisome proliferator activated receptor delta): involved in, IEA

Further genes annotated to more specific terms (1):
- CAPN3 (calpain 3)
